# NBPF12

Organism: Homo sapiens
Source: miEAA, miRTarBase mature

microRNAs (24):
hsa-miR-3617-5p, hsa-miR-30a-3p, hsa-miR-548an, hsa-miR-769-5p, hsa-miR-548c-3p, hsa-miR-7154-5p, hsa-miR-3942-3p, hsa-miR-4786-5p, hsa-miR-30d-3p, hsa-miR-8060, hsa-miR-124-3p, hsa-miR-7156-3p, hsa-miR-5582-5p, hsa-miR-549a-3p, hsa-miR-6864-3p, hsa-miR-5047, hsa-miR-3672, hsa-miR-30e-3p, hsa-miR-641, hsa-miR-545-5p, hsa-miR-6516-5p, hsa-miR-1324, hsa-miR-1301-3p, hsa-miR-1250-3p
